ribosomal small subunit biogenesis
Mus musculus, Gene Ontology annotations

A cellular process that results in the biosynthesis of constituent macromolecules, assembly, and arrangement of constituent parts of a small ribosomal subunit; includes transport to the sites of protein synthesis.

Identifier: GO:0042274
Synonyms: ribosomal small subunit biogenesis and assembly
Parent terms: is a ribonucleoprotein complex biogenesis; part of ribosome biogenesis
Child terms with annotated genes: ribosomal small subunit assembly (24); maturation of SSU-rRNA (53)
Aspect: biological process
Evidence codes: IBA biological aspect of ancestor; IDA direct assay; IEA electronic annotation; IMP mutant phenotype; ISA sequence alignment; ISO sequence orthology; ISS sequence or structural similarity

Genes annotated directly (15):
- Ak6 (adenylate kinase 6): involved in, IEA
- Dhx37 (DEAH-box helicase 37): involved in, ISO
- Ercc2 (excision repair cross-complementing rodent repair deficiency, complementation group 2): acts upstream of or within, IMP PMID:23562818
- Ltv1 (LTV1 ribosome biogenesis factor): involved in, IEA; IBA
- Mettl17 (methyltransferase like 17): involved in, IMP PMID:31487196; IEA
- Nob1 (NIN1/RPN12 binding protein 1 homolog): acts upstream of or within, ISA PMID:12588997 | involved in, IEA
- Nom1 (nucleolar protein with MIF4G domain 1): involved in, IBA
- Npm1 (nucleophosmin 1): acts upstream of or within, IDA PMID:18809582; IMP PMID:18809582 | involved in, IBA
- Rps12 (ribosomal protein S12): involved in, ISS; IBA; ISO
- Rps6 (ribosomal protein S6): acts upstream of or within, IMP PMID:10856218 | involved in, ISS; ISO
- Rrp7a (ribosomal RNA processing 7 homolog A): involved in, ISS; IEA
- Surf6 (surfeit gene 6): involved in, IBA
- Utp14a (UTP14A small subunit processome component): involved in, ISS
- Utp14b (UTP14B small subunit processome component): involved in, ISO
- Wdr36 (WD repeat domain 36): involved in, ISO

Genes annotated directly: involved in, ISS; ISO (7):
Rps24, Rrp36, Rps27, Pdcd2, Rps27a, Rps19, Utp20

Genes annotated directly: involved in, ISS; IBA; IEA; ISO (5):
Nol6, Rps9, Imp3, Imp4, Rps7

Genes annotated directly: involved in, ISS; IEA; ISO (46):
Aatf, Dimt1, Dnttip2, Emg1, Exosc10, Fbl, Fcf1, Fsaf1, Krr1, Mphosph10, Nat10, Ngdn, Noc4l, Nol7, Nop14, Nop56, Nop58, Pno1, Pwp2, Rcl1, Rps11, Rps13, Rps14, Rps15a, Rps16,
Rps17, Rps19bp1, Rps23, Rps28, Rps3a1, Rps4x, Rps5, Rps8, Rrp9, Snu13, Tbl3, Utp11, Utp15, Utp18, Utp3, Utp4, Utp6, Wdr3, Wdr43, Wdr46, Wdr75

Genes annotated directly: involved in, IEA; ISO (6):
Bms1, Heatr1, Riok1, Riok2, Rps15, Rps25

Further genes annotated to more specific terms (36):
Abt1 Bysl Dcaf13 Ddx52 Eral1 Fau Gtf2h5 Kri1 Lsm6 Mcat Mettl15 mt-Rnr1 Noa1 Nol10 Nol11 Nop9 Nsun4 Pdcd11 Prkdc Rbfa Rcc1l Riok3 Rpp40 Rps10 Rps21
Rpsa Rrs1 Slx9 Srfbp1 Tfb1m Trmt112 Tsr1 Tsr2 Utp23 Utp25 Xrcc5
